GO term: diacylglycerol binding
Species: Homo sapiens
Database: Gene Ontology annotations
Description: Binding to a diacylglycerol, a diester of glycerol and two fatty acids.
Identifier: GO:0019992
Parent terms: is a lipid binding
Aspect: molecular function
Evidence codes: EXP inferred from experiment; IDA direct assay; IEA electronic annotation; IMP mutant phenotype; ISS sequence or structural similarity; NAS non-traceable author statement; TAS traceable author statement

Genes annotated directly (16):
- CDIPT (CDP-diacylglycerol--inositol 3-phosphatidyltransferase): enables, IEA
- CHPT1 (choline phosphotransferase 1): enables, NAS PMID:10893425
- DGKD (diacylglycerol kinase delta): enables, NAS PMID:12200442
- FITM1 (fat storage inducing transmembrane protein 1): enables, ISS; IEA
- FITM2 (fat storage inducing transmembrane protein 2): enables, ISS; IEA
- PLIN3 (perilipin 3): enables, EXP (has input ChEBI:75466) PMID:37268630
- PLTP (phospholipid transfer protein): enables, IDA PMID:9132017
- PRKCA (protein kinase C alpha): enables, TAS
- RAPGEF2 (Rap guanine nucleotide exchange factor 2): enables, NAS PMID:10934204
- RASGRP1 (RAS guanyl releasing protein 1): enables, IMP (part of activation of GTPase activity) PMID:23908768
- RASGRP2 (RAS guanyl releasing protein 2): enables, NAS PMID:10918068
- RASGRP3 (RAS guanyl releasing protein 3): enables, NAS PMID:10934204
- RASGRP4 (RAS guanyl releasing protein 4): enables, TAS PMID:11880369; ISS; IEA
- UNC13A (unc-13 homolog A): enables, IEA
- UNC13B (unc-13 homolog B): enables, NAS (part of positive regulation of apoptotic process) PMID:10233166; NAS PMID:16138900; IEA
- UNC13C (unc-13 homolog C): enables, IEA
